MYL6 (Homo sapiens): relations recorded in MSigDB transcription factor motif sets

MYL6 has its expression controlled by ATF2; ATF3; CREB1; E4F1; JUN; MECOM; SREBF1; SRF.